# SKNBE2

Organism: Homo sapiens
Source: Harmonizome dataset DepMap CRISPR Gene Dependency
Set type: cell line
Association: gene-cell line associations by sensitivity of cell line to gene knockdown
Measurement: relative cell proliferation

Neuroblastoma cell line (Cancer Dependency Map)

Genes (327):
LDHB, ATE1, DDC, KCNK13, TAGLN, TFAP2B, ASPNAT, RDH10, ADO, SPACA1, MMP24, GNAO1, MYT1, HSD11B1, MTNR1A, ISL1, TRAK1, RALA, SLC26A8, TLX2, CHST4, ADAMTSL5, GGACT, GJC1, TRMU,
PHOX2A, DCLK1, XAGE5, PCDHA4, NTSR2, TAS2R38, MYCN, ASCL5, GNG2, RHEX, INSM2, SKAP1, RHOB, UCKL1, LGALS14, ITPRIP, CAPN2, MT1HL1, TNN, FRG2B, ABHD13, EVA1C, OR1A2, SMAD9, DNAH10,
MOK, CATSPER3, ARRDC5, IL18, USP49, MTR, GRM8, A4GALT, BCO1, FBXO47, PIM1, ANKZF1, CNBP, EZH1, AGBL4, PDHA2, LNPEP, KCNJ1, GLUL, NUAK2, CYB5R2, RAB4A, ARHGAP32, VIPR2, BAG3,
PCNT, TRMT61B, KCNK10, SDC2, GLB1L, LZTS1, MSI2, COX14, KPNA7, IL11, ZNF425, WNT8A, PCGF6, GLRA3, CDH4, KBTBD2, ZYG11B, OAF, HLA-DOB, NTF3, CLMB, TTC7B, RBFOX1, KCNH3, TMEM240,
HESX1, OSBPL1A, RSPH3, BACE1, SHISAL1, FDX1, GATA3, PCM1, MSTN, PGAP3, RASD2, WDTC1, DCAF4, SLFN5, PKDREJ, FGL1, DUSP3, RAC3, SYT8, HDAC2, MACC1, SDK2, TMEM247, QPCT, PCGF3,
SMAD4, YBX2, C6orf15, HMOX1, PCDHA3, MVB12B, SRMS, DNAH5, RBFA, PALMD, TREML2, PTPN5, PAK5, GALNT2, CA10, STK38, LAMTOR1, CSF1R, LARP1, OR1A1, MBD3, SACK1G, CHPF2, BCL9L, LAX1,
CARD8, TAFA5, PROSER2, CYP2F1, CELA1, AK8, SULT6B1, CENPF, CRX, SLC6A15, PSMF1, ARFGEF1, ZNF93, ACAD8, LDLRAD1, MICOS13, TSPO2, IL12RB2, HK3, FASTKD5, CENPB, UNC45A, GOLT1B, FBXW4, PACSIN1,
SLC6A2, ANGPTL7, KCTD21, SH2B1, ZNF777, SPACA9, CASP7, C1QTNF5, MAP3K20, CCDC88A, ASPM, OR10A4, H2AC1, HROB, SUPT20H, PCDHGA12, BEND5, BMPR1A, MMEL1, OR4D5, ATG4D, GLB1L3, TAS2R4, LDB1, DDX25,
CS, DEF8, PGRMC1, SCO1, NLRP6, MT1X, ARHGEF2, SPINK13, PCDHB3, OR2T6, GPR15, SEPTIN3, OR2T2, BICDL1, C3orf22, OR10A2, DYNC2LI1, EXOC7, NDUFA9, KDM6B, MSH2, AFF3, CRACDL, DRC11, CPT1B,
ERC1, ZC3H12C, OR10A7, GPATCH3, TIGD4, RING1, UBN2, SYNE4, CRACD, NPAS4, CD7, ARL4D, CABYR, TADA2B, TNP2, NDUFS3, KHDRBS2, FOXN4, DNM3, CFAP77, DUXA, TNFRSF19, ABHD1, ADRA2A, HABP2,
ANKRD9, UQCC4, GPRC6A, ZBTB12, ZNF331, DTNB, PYGO2, ZBED11, PRKCSH, HIGD2A, PRDM1, IFITM5, OR2T10, HIF1AN, TBC1D23, RSRC1, IRX1, RGS6, TADA1, NDUFAF2, MPV17L, FTSJ1, AURKC, YBX3, DEPDC1,
TANK, MAP1LC3B, CCL14, FMR1NB, MED15, CATSPER1, OPN4, THRSP, MT1G, PHF20, NTF4, FIBCD1, ADAMTS8, ANKRD33B, CPNE5, G6PC1, COX15, MRPL2, MRPL54, PKLR, MIMS1, OR6B3, MAGEA1, RASGRF1, IFFO2,
LST1, CHD3, NR0B2, EED, SPAG4, RNF214, TNFAIP2, KLHL3, OTOS, CYP3A5, PRSS48, PLVAP, HAVCR1, CBLN1, OR13F1, CCKBR, ANPEP, WDR4, CDV3, TDG, AP4S1, IFT43, SETD7, SOS1, MTRR,
CEP55, TDRD1

Link: https://depmap.org/portal/cell_line/ACH-000312
